SKG-IIIa
Homo sapiens, Harmonizome dataset Sanger Dependency Map Cancer Cell Line Proteomics

cell line derived from Cervical Carcinoma Tumour (Cell Model Passports, SIDM00381)

Link: https://cellmodelpassports.sanger.ac.uk/passports/SIDM00381
Set type: cell line
Association: gene-cell line associations by differential expression of genes across cell lines
Measurement: protein expression by mass spectrometry

Higher abundance (97):
- AAMDC (adipogenesis associated Mth938 domain containing)
- ACADS (acyl-CoA dehydrogenase short chain)
- ACADVL (acyl-CoA dehydrogenase very long chain)
- ACSF2 (acyl-CoA synthetase family member 2)
- AGL (amylo-alpha-1,6-glucosidase and 4-alpha-glucanotransferase)
- ALDH3B1 (aldehyde dehydrogenase 3 family member B1)
- ALDH5A1 (aldehyde dehydrogenase 5 family member A1)
- ALDH6A1 (aldehyde dehydrogenase 6 family member A1)
- AP1B1 (adaptor related protein complex 1 subunit beta 1)
- APOLD1 (apolipoprotein L domain containing 1)
- ATP1A3 (ATPase Na+/K+ transporting subunit alpha 3)
- BAD (BCL2 associated agonist of cell death)
- BCAM (basal cell adhesion molecule (Lutheran blood group))
- BCL2L13 (BCL2 like 13)
- BLVRB (biliverdin reductase B)
- BPHL (biphenyl hydrolase like)
- BRINP1 (BMP/retinoic acid inducible neural specific 1)
- CAPN1 (calpain 1)
- CCDC90B (coiled-coil domain containing 90B)
- CCS (copper chaperone for superoxide dismutase)
- CLINT1 (clathrin interactor 1)
- CLPB (ClpB family mitochondrial disaggregase)
- CLTB (clathrin light chain B)
- CYB5A (cytochrome b5 type A)
- CYB5B (cytochrome b5 type B)
- DCXR (dicarbonyl and L-xylulose reductase)
- DDX17 (DEAD-box helicase 17)
- DHRS1 (dehydrogenase/reductase 1)
- DHTKD1 (dehydrogenase E1 and transketolase domain containing 1)
- DHX40 (DEAH-box helicase 40)
- DNM3 (dynamin 3)
- DNMT3A (DNA methyltransferase 3 alpha)
- DTNBP1 (dystrobrevin binding protein 1)
- ECHS1 (enoyl-CoA hydratase, short chain 1)
- ECI2 (enoyl-CoA delta isomerase 2)
- EHBP1L1 (EH domain binding protein 1 like 1)
- EML2 (EMAP like 2)
- EPN3 (epsin 3)
- EPPK1 (epiplakin 1)
- ERH (ERH mRNA splicing and mitosis factor)
- EXD2 (exonuclease 3'-5' domain containing 2)
- FAM169A (family with sequence similarity 169 member A)
- FARS2 (phenylalanyl-tRNA synthetase 2, mitochondrial)
- FGFR1OP2 (FGFR1 oncogene partner 2)
- FLOT2 (flotillin 2)
- GLG1 (golgi glycoprotein 1)
- GM2A (ganglioside GM2 activator)
- HADHB (hydroxyacyl-CoA dehydrogenase trifunctional multienzyme complex subunit beta)
- HNRNPH3 (heterogeneous nuclear ribonucleoprotein H3)
- HNRNPUL1 (heterogeneous nuclear ribonucleoprotein U like 1)
- HPDL (4-hydroxyphenylpyruvate dioxygenase like)
- HSPA2 (heat shock protein family A (Hsp70) member 2)
- HSPA4L (heat shock protein family A (Hsp70) member 4 like)
- INTS7 (integrator complex subunit 7)
- LLGL1 (LLGL scribble cell polarity complex component 1)
- LOC105375028 (uncharacterized LOC105375028)
- MACROD1 (mono-ADP ribosylhydrolase 1)
- MAPKAPK5 (MAPK activated protein kinase 5)
- MECR (mitochondrial trans-2-enoyl-CoA reductase)
- MPRIP (myosin phosphatase Rho interacting protein)
- MRPS18B (mitochondrial ribosomal protein S18B)
- MTX2 (metaxin 2)
- NARS2 (asparaginyl-tRNA synthetase 2, mitochondrial)
- NCF4 (neutrophil cytosolic factor 4)
- NUDT8 (nudix hydrolase 8)
- NUF2 (NUF2 component of NDC80 kinetochore complex)
- NUMA1 (nuclear mitotic apparatus protein 1)
- OPA3 (outer mitochondrial membrane lipid metabolism regulator OPA3)
- PC (pyruvate carboxylase)
- PCBD2 (pterin-4 alpha-carbinolamine dehydratase 2)
- PI4KB (phosphatidylinositol 4-kinase beta)
- PLD3 (phospholipase D family member 3)
- PPP1CA (protein phosphatase 1 catalytic subunit alpha)
- PPP1R13L (protein phosphatase 1 regulatory subunit 13 like)
- PRCP (prolylcarboxypeptidase)
- PRDX5 (peroxiredoxin 5)
- PRKRA (protein activator of interferon induced protein kinase EIF2AK2)
- PTBP2 (polypyrimidine tract binding protein 2)
- QSER1 (glutamine and serine rich 1)
- RSF1 (remodeling and spacing factor 1)
- RTN3 (reticulon 3)
- SARS2 (seryl-tRNA synthetase 2, mitochondrial)
- SIRT5 (sirtuin 5)
- SLC1A3 (solute carrier family 1 member 3)
- SLC7A6OS (solute carrier family 7 member 6 opposite strand)
- SMPDL3B (sphingomyelin phosphodiesterase acid like 3B)
- SRCIN1 (SRC kinase signaling inhibitor 1)
- SRSF9 (serine and arginine rich splicing factor 9)
- STEAP4 (STEAP4 metalloreductase)
- SYNE2 (spectrin repeat containing nuclear envelope protein 2)
- TMED1 (transmembrane p24 trafficking protein 1)
- TNFAIP2 (TNF alpha induced protein 2)
- TST (thiosulfate sulfurtransferase)
- USP16 (ubiquitin specific peptidase 16)
- WRNIP1 (WRN helicase interacting protein 1)
- XRCC1 (X-ray repair cross complementing 1)
- ZBTB18 (zinc finger and BTB domain containing 18)

Lower abundance (97):
BCL10, TRIM72, HSP90AB2P, RAB6B, ARIH1, DAXX, RPF2, MPPE1, AMPH, SNF8, GPATCH8, PIP4P1, MPP1, EOGT, VMA12, PARS2, GRN, RNF113A, INTS1, ZHX2, POLR1C, STEAP3, RBM7, MYO5C, ANKRD30B,
EPHB2, YTHDF1, GTF2E2, JAGN1, POLR1D, SNUPN, SDHAF3, SRSF2, ACSL4, CPS1, NDUFAF3, SNAP23, SUGP2, SCEL, TCEAL4, ZC3H6, CCNT1, BYSL, DUSP12, PDE3A, SAFB2, ITCH, MUL1, SNX29P2, TNIK,
TRAPPC4, BLOC1S6, LRRC8D, RPIA, PODXL2, RPAP1, NME7, GNG2, SYF2, AURKB, QSOX1, TTTY16, NAB2, LOC105369341, UBE2T, RARS2, ABLIM1, SLC5A3, GRWD1, RGS22, ASPSCR1, DAD1, ALDH7A1, ZNF592, NFAT5,
CCDC117, C5orf22, VPS37B, PPM1B, TSPAN6, RPL37A, LSM14B, AKAP12, MREG, SMG9, MTG1, PALS2, H1-1, TIMM8B, HMGN3, MORF4L1, PRNP, MRM1, WRAP53, DIDO1, MCRIP2, CHMP2A
